# NONMMUG028310

Organism: Mus musculus
Source: miEAA, NPInter mature

microRNAs (22):
mmu-miR-141-3p, mmu-miR-186-5p, mmu-miR-194-5p, mmu-miR-200a-3p, mmu-miR-216a-5p, mmu-miR-216b-5p, mmu-miR-218-5p, mmu-miR-291a-3p, mmu-miR-294-3p, mmu-miR-295-3p, mmu-miR-299a-5p, mmu-miR-299b-3p, mmu-miR-302b-3p, mmu-miR-302c-3p, mmu-miR-302d-3p, mmu-miR-376b-3p, mmu-miR-532-5p, mmu-miR-6339, mmu-miR-6386, mmu-miR-7002-3p, mmu-miR-7a-5p, mmu-miR-93-5p
